Organism: Rattus norvegicus
Source: SMPDB, Enrichment Map gene sets
Note: members projected from human orthologs

Genes (27):
Adra1a, Atp1a1, Atp1a2, Atp1a3, Atp1a4, Atp1b1, Atp1b2, Atp1b3, Cacna1a, Cacna2d2, Cacnb1, Chrna4, Chrnb2, Drd1, Fxyd2, Grin1, Grin2a, Htr1a, Kcnd2, Oprm1, Pcsk2, Pomc, Scn10a, Scn1b, Slc6a2,
Slc6a3, Slc6a4

Pathway: Hydrocodone Action Pathway
Identifier: SMP0000411
